Organism: Mus musculus
Source: MSigDB 2026.2.Mm, GO biological process

Members (11):
Cd36, Cd74, Laptm5, Plcg2, Rtn4, Sema7a, Sirt1, Spon2, Tlr2, Tlr4, Wnt5a

Gene set: GOBP_POSITIVE_REGULATION_OF_MACROPHAGE_CYTOKINE_PRODUCTION
positive regulation of macrophage cytokine production
Exact source: GO:0060907
